GO term: dense core granule priming
Species: Homo sapiens
Database: Gene Ontology annotations
Description: A process that converts unprimed dense core granules (DCVs) to a pool of primed vesicles that are capable of fusing with the plasma membrane (fusion-competent) and thereby releasing their contents. Priming typically occurs after docking.
Identifier: GO:0061789
Synonyms: dense core vesicle priming; large dense-core vesicle priming; LDCV priming
Parent terms: is a protein-containing complex assembly; is a exocytic process; part of dense core granule exocytosis
Aspect: biological process
Evidence codes: IBA biological aspect of ancestor

Genes annotated directly (3):
- UNC13B (unc-13 homolog B): involved in, IBA
- UNC13A (unc-13 homolog A): involved in, IBA
- UNC13C (unc-13 homolog C): involved in, IBA
